Organism: Caenorhabditis elegans
Source: Gene Ontology annotations
Aspect: molecular function
Evidence codes: IBA biological aspect of ancestor; IDA direct assay; IEA electronic annotation; IMP mutant phenotype; ISS sequence or structural similarity; NAS non-traceable author statement

Genes annotated directly (4):
- prmt-1: enables, IDA (has input pgl-1; has input pgl-3) PMID:24140420; IEA
- prmt-5: enables, IDA (has input cbp-1) PMID:19521535; IMP PMID:22143770; IEA; ISS (has input dop-3) PMID:26554819
- prmt-7: enables, IEA; IBA
- prmt-9 (PRotein arginine MethylTransferase): enables, IEA; IBA

Complexes and other annotated entities (1):
- Prmt-5-cep-1-cbp-1 complex: enables, NAS PMID:19521535

Further genes annotated to more specific terms (2):
- nuaf-7 (Protein arginine methyltransferase NDUFAF7 homolog, mitochondrial)
- F22B7.9 (uncharacterized protein)

GO term: protein-arginine N-methyltransferase activity
Catalysis of the reaction: S-adenosyl-L-methionine + (protein)-arginine = S-adenosyl-L-homocysteine + (protein)-N-methyl-arginine.
Identifier: GO:0016274
Synonyms: PRMT activity
Parent terms: is a protein methyltransferase activity; is a arginine N-methyltransferase activity
Child terms with annotated genes: protein-arginine omega-N monomethyltransferase activity (2); protein-arginine omega-N asymmetric methyltransferase activity (1); protein-arginine omega-N symmetric methyltransferase activity (2); histone H3R17 methyltransferase activity (1); histone H4R3 methyltransferase activity (1)
